Structure: testis cortical region
Species: Mus musculus
Database: Alliance of Genome Resources curated wild-type expression
Identifier: EMAPA:35856
Parent terms: part of testis
Aspect: anatomical structure

Genes expressed here (7):
- Gucy1a1 (guanylate cyclase 1, soluble, alpha 1): (TS23, RNA in situ) PMID:21267068
- Eif2b1 (eukaryotic translation initiation factor 2B, subunit alpha): (TS23, RNA in situ) PMID:21267068
- Tcf21 (transcription factor 21): (TS23, RNA in situ) PMID:21267068
- Tgfbi (transforming growth factor, beta induced): (TS25, RNA in situ) PMID:12963107
- Csrp1 (cysteine and glycine-rich protein 1): (TS23, RNA in situ) PMID:21267068
- Etl4 (enhancer trap locus 4): (TS23, RNA in situ) PMID:26678520
- Hgf (hepatocyte growth factor): (TS23, immunohistochemistry) PMID:12351166
